Organism: Caenorhabditis briggsae
Source: WormBase anatomy annotations

Genes expressed here (1):
- Cbr-hda-1 (Protein CBR-HDA-1): WBPaper00043890

Structure: anterior ganglion
ganglion anterior to the nerve ring
Identifier: WBbt:0005375
Parent terms: is a head ganglion
